PMC4378994-pone.0116668.s006.xlsx-moR 239 Unique Genes down-Symbol
Homo sapiens, Enrichr library Rummagene signatures

Study: PMC4378994
Set type: gene sets mined from supplementary tables of open-access papers
Resource: https://rummagene.com/

Labelled down (167):
AHNAK, AK2, ALDH4A1, ANTKMT, ARSB, ATP2B4, ATP5MJ, ATP5PF, ATP6V1F, BLVRA, BUD23, CALR, CBR3, CCL2, CDC26, CENPW, CHCHD5, CHIC2, CIAO1, CKS1B, CKS2, CLEC2D, CLSTN1, CMC2, CMTM6,
CNIH4, CNPY2, COMMD4, COMMD7, COMMD8, COPRS, CRIP2, CRIPT, CSTF3, CTCFL, CTHRC1, CYP4V2, DCTN6, DCTPP1, DNTTIP1, DPY30, DR1, DYNLL2, DYRK4, EIF1AX, EIF1AY, ELOC, ENY2, ERH, ERLIN2,
FABP5, FABP5P3, FDX2, FIS1, FKBP3, FLYWCH2, FXYD5, G3BP1, GEMIN6, GLRX, GNG5, GNG5B, HACD1, IKBIP, ISG15, ITGAE, LSM7, MAGOH, MCUB, MEA1, MED31, MGST1, MLLT11, MOXD1, MPC2,
MRPL14, MRPL18, MRPL27, MRPL33, MRPL41, MT1X, MT2A, NAA10, NDUFA7, NDUFAB1, NDUFAF2, NDUFC1, NDUFS7, NEDD8, NES, NHP2, NME1-NME2, NME2, NME2P1, NUDT1, NUDT10, NUDT11, NXT1, OIP5, OLFML1,
PAXX, PDCD5, PDLIM7, PIGP, PIN1, PLAUR, PLGRKT, PLP2, PNKD, PNPO, POLR1H, PON2, PPDPF, PPP1R14A, PRC1, PRPF19, PRUNE2, PSMA3, PTGS1, PXMP2, RAB13, RAB5IF, RASSF2, REEP5, RER1,
RPF2, RPL29, RPL34, RPP25L, RPP40, RPS15A, RPS24, RPS26, RPS26P11, RPS7, SDC4, SDF2L1, SELENOK, SELENOW, SF3B6, SIVA1, SLC11A2, SNRPB2, SNU13, SS18L2, SSBP1, SUPT16H, TAP1, TIMM10, TIMM17B,
TIMM23, TIMM23B, TIMP3, TMEM147, TMEM160, TNFAIP6, TOP2A, TSPO, UBE2C, UBE2E1, UBE2L6, UPF2, UQCRH, UQCRHL, UROS, WASHC3, YIF1A
